positive regulation of vasculature development (GO:1904018)
Danio rerio, FishEnrichr library GO Biological Process 2018

Set type: genes annotated to a Gene Ontology biological process

Genes (23):
- vegfba (vascular endothelial growth factor Ba)
- stab1 (stabilin 1)
- vegfd (vascular endothelial growth factor D)
- elmo1 (engulfment and cell motility 1 (ced-12 homolog, C. elegans))
- utp15 (UTP15 small subunit processome component)
- meis1b (Meis homeobox 1 b)
- apela (apelin receptor early endogenous ligand)
- stab2 (stabilin 2)
- pgfb (placental growth factor b)
- fgf1a (fibroblast growth factor 1a)
- aplnrb (apelin receptor b)
- vegfc (vascular endothelial growth factor c)
- hoxc9a (homeobox C9a)
- birc5b (baculoviral IAP repeat containing 5b)
- vegfab (vascular endothelial growth factor Ab)
- aplnra (apelin receptor a)
- oxtra (oxytocin receptor a)
- birc5a (baculoviral IAP repeat containing 5a)
- mep1a.1 (meprin A, alpha (PABA peptide hydrolase), tandem duplicate 1)
- aggf1 (angiogenic factor with G-patch and FHA domains 1)
- vegfaa (vascular endothelial growth factor Aa)
- vegfbb (vascular endothelial growth factor Bb)
- elavl1a (ELAV like RNA binding protein 1a)
